# LUAR(WBbt:0004491)

Organism: Caenorhabditis elegans
Source: WormEnrichr library Anatomic Associations WormBase 2018
Set type: genes associated with an anatomical structure

Genes (18):
cfi-1, eat-4, egl-43, flp-11, flp-20, gpa-10, gpla-1, inx-11, inx-13, inx-7, itr-1, nlp-13, pdf-1, seb-3, ser-2, sgk-1, srab-12, unc-9
